# oxidoreductase activity, acting on CH or CH2 groups, oxygen as acceptor

Organism: Canis lupus familiaris
Source: Gene Ontology annotations
Aspect: molecular function
Evidence codes: IEA electronic annotation

Catalysis of an oxidation-reduction (redox) reaction in which a CH2 group acts as a hydrogen or electron donor and reduces an oxygen molecule.

Genes annotated directly (1):
- AOX2 (aldehyde oxidase 2): enables, IEA

Further genes annotated to more specific terms (1):
- XDH (xanthine dehydrogenase)

Identifier: GO:0016727
Parent terms: is a oxidoreductase activity, acting on CH or CH2 groups
Child terms with annotated genes: xanthine oxidase activity (1); hypoxanthine oxidase activity (1)
